miR-551-3p
Homo sapiens, TargetScan Human 7.2

Method: predicted from conserved seed matches in 3' UTRs; 8mer sites are usually the strongest, then 7mer-m8 and 7mer-A1

Predicted targets whose best site is 7mer-a1 (2):
- NFIB (nuclear factor I B)
- MEF2C (myocyte enhancer factor 2C)

Predicted targets whose best site is 7mer-m8 (2):
CTIF, ENSG00000258311

Predicted targets whose best site is 8mer (4):
GALNTL6, ADGRL1, HEYL, ERBB4
